abnormal incomplete closing of the choroid fissure
Xenopus laevis, Xenbase phenotype annotations

Abnormally incompletely closed choroid fissure.

Identifier: XPO:0103451
Synonyms: abnormally incompletely closed choroid fissure

Genes whose perturbation gives this phenotype (1):
- dnase2b.S (deoxyribonuclease II beta S homeolog): CRISPR PMID:31872467
